positive regulation of apoptotic signaling pathway
Gallus gallus, Gene Ontology annotations

Any process that activates or increases the frequency, rate or extent of apoptotic signaling pathway.

Identifier: GO:2001235
Synonyms: positive regulation of apoptotic signalling pathway
Parent terms: is a positive regulation of signal transduction; is a positive regulation of apoptotic process; is a regulation of apoptotic signaling pathway
Regulates: positively regulates apoptotic signaling pathway
Child terms with annotated genes: positive regulation of extrinsic apoptotic signaling pathway (20); positive regulation of intrinsic apoptotic signaling pathway (21)
Aspect: biological process
Evidence codes: IBA biological aspect of ancestor; IEA electronic annotation

Genes annotated directly (6):
- CRADD (CASP2 and RIPK1 domain containing adaptor with death domain): involved in, IBA
- DAB2IP (DAB2 interacting protein): involved in, IEA
- FAS (Fas cell surface death receptor): involved in, IEA
- RPS3 (ribosomal protein S3): involved in, IBA
- TPD52L1 (tumor protein D52-like 1): involved in, IBA; IEA
- TRAF7 (TNF receptor associated factor 7): involved in, IEA

Further genes annotated to more specific terms (39):
- A0A8V1AJI2
- AGT (angiotensinogen)
- AGTR2 (angiotensin II receptor type 2)
- BCL10 (BCL10 immune signaling adaptor)
- BCL2L14 (BCL2 like 14)
- BCLAF1 (BCL2 associated transcription factor 1)
- BECN1 (beclin 1)
- BID (BH3 interacting domain death agonist)
- CAV1 (caveolin 1)
- CD40LG (CD40 ligand)
- CYLD (CYLD lysine 63 deubiquitinase)
- DFNA5 (DFNA5, deafness associated tumor suppressor)
- FADD (Fas associated via death domain)
- FASLG (Fas ligand (TNF superfamily, member 6))
- FBXW7 (F-box and WD repeat domain containing 7)
- FIS1 (fission, mitochondrial 1)
- HTRA2 (HtrA serine peptidase 2)
- INHBA (inhibin beta A subunit)
- LCK (LCK proto-oncogene, Src family tyrosine kinase)
- LOC419074 (F-box/WD repeat-containing protein 7)
- MCL1 (MCL1 apoptosis regulator, BCL2 family member)
- MSX1 (msh homeobox 1)
- MYC (v-myc avian myelocytomatosis viral oncogene homolog)
- NCK1 (NCK adaptor protein 1)
- NKX3-1 (NK3 homeobox 1)
- PAK2 (p21 (RAC1) activated kinase 2)
- RPS7 (ribosomal protein S7)
- SFPQ (splicing factor proline and glutamine rich)
- SFRP1 (secreted frizzled related protein 1)
- SIAH1 (siah E3 ubiquitin protein ligase 1)
- SIRT1 (sirtuin 1)
- SLC9A3R1 (SLC9A3 regulator 1)
- THBS1 (thrombospondin 1)
- TLR4 (toll like receptor 4)
- TNFSF10 (tumor necrosis factor superfamily member 10)
- TNFSF11 (tumor necrosis factor superfamily member 11)
- TP53BP1 (tumor protein p53 binding protein 1)
- TRAF2 (TNF receptor associated factor 2)
- WWOX (WW domain containing oxidoreductase)
